Phenotype: high mean erythrocyte cell number
Species: Mus musculus
Database: Mouse Genome Informatics, Mammalian Phenotype annotations of single-gene genotypes
Description: greater than average numbers of red blood cells
Identifier: MP:0002593
Synonyms: high mean erythrocyte count; high mean RBC count; high mean RBC number; high mean red blood cell count; high mean red blood cell number
Parent terms: is a increased erythrocyte cell number

Genes whose perturbation gives this phenotype (5):
- Kit (Kit proto-oncogene receptor tyrosine kinase): Kit<W>/Kit<+> PMID:5929249
- Slc11a2 (solute carrier family 11 (proton-coupled divalent metal ion transporters), member 2): Slc11a2<mk>/Slc11a2<mk> PMID:5427253
- Blvra (biliverdin reductase A): Blvra<tm1.1Rsto>/Blvra<tm1.1Rsto> PMID:29195835
- hem6: hem6/hem6 PMID:18780836
- Agtr1a (angiotensin II receptor, type 1a): Agtr1a<tm1Ecl>/Agtr1a<tm1Ecl> PMID:17607364
